# regulation of cell cycle G1/S phase transition

Organism: Aspergillus nidulans FGSC A4
Source: Gene Ontology annotations
Aspect: biological process
Evidence codes: IEA electronic annotation

Any signaling pathway that modulates the activity of a cell cycle cyclin-dependent protein kinase to modulate the switch from G1 phase to S phase of the cell cycle.

Genes annotated directly (1):
- flbD (protein flbD): involved in, IEA

Further genes annotated to more specific terms (6):
ANIA_05820 ccr4 nimE ANIA_03159 ANIA_00844 ANIA_02130

Identifier: GO:1902806
Parent terms: is a regulation of cell cycle phase transition
Regulates: regulates cell cycle G1/S phase transition
Child terms with annotated genes: positive regulation of cell cycle G1/S phase transition (6); regulation of G1/S transition of mitotic cell cycle (6)
